Increased factor VIII activity
Homo sapiens, Human Phenotype Ontology gene annotations

Increased activity of the coagulation factor VIII. Factor VIII (fVIII) is a cofactor in the intrinsic clotting cascade that is activated to fVIIIa in the presence of minute quantities of thrombin. fVIIIa acts as a receptor, for factors IXa and X.

Identifier: HP:0030977
Synonyms: Elevated factor VIII level
Parent terms: is a Abnormal factor VIII activity

Genes with this phenotype in their diseases (1):
- F8 (coagulation factor VIII): X-Linked Thrombophilia due to Factor VIII Defect (OMIM:301071, 8/8)
